shikimate 3-dehydrogenase (NADP+) activity
Pseudomonas aeruginosa PAO1, Gene Ontology annotations

Catalysis of the reaction: shikimate + NADP+ = 3-dehydroshikimate + NADPH + H+.

Identifier: GO:0004764
Parent terms: is a oxidoreductase activity, acting on the CH-OH group of donors, NAD or NADP as acceptor
Aspect: molecular function
Evidence codes: IBA biological aspect of ancestor; IEA electronic annotation

Genes annotated directly (2):
- PA0244 (shikimate 5-dehydrogenase): enables, IEA; IBA
- aroE (shikimate dehydrogenase): enables, IEA; IBA
